g-protein beta/gamma-subunit complex binding
Homo sapiens, Harmonizome dataset GO Molecular Function Annotations 2015

Interacting selectively and non-covalently with a complex of G-protein beta/gamma subunits. (Gene Ontology, GO_0031683)

Link: http://amigo.geneontology.org/amigo/term/GO:0031683
Set type: molecular function

Genes (21):
ADCY2, ADORA1, CETN1, CETN2, GNA11, GNA12, GNA13, GNA14, GNA15, GNAI1, GNAI2, GNAI3, GNAL, GNAO1, GNAQ, GNAS, GNAT1, GNAT2, GNAT3, GNAZ, PIK3R5
